microtubule end (GO:1990752)
Caenorhabditis elegans, WormEnrichr library GO Cellular Component GeneRIF

Set type: genes linked to the term through PubMed papers that mention both

Genes (26):
bicd-1 cdk-5 cls-1 cls-2 cls-3 dapk-1 dhc-1 dyrb-1 efa-6 klp-15 klp-16 klp-18 ndc-80 noca-1 nphp-1 nphp-4 nud-1 ptrn-1 spas-1 spd-1 spdl-1 tac-1 tbg-1 unc-116 unc-16
zyg-8
